Transcription factor: TBX3 (T-box transcription factor 3)
Species: Homo sapiens
Database: ChEA3 tissue library, heart
Content: genes co-expressed with the factor in samples of this tissue

Co-expressed genes (300):
SMAD6, BMP2, MSX2, BAMBI, ACP3, ZNF689, SH3BGRL2, NSMCE3, SAMD11, ZNF516, NRXN1, ZNRF3, MED28, WDR86, AGO1, CPS1, RASSF10, POGK, HS3ST3A1, CHDH, BBS1, HNRNPU, MCRIP2P1, PARD6B, DMRTA1,
JAKMIP2, CDYL, ID4, ATXN7L3B, TLK2, IRX1, FZD3, STRBP, RP11-382A20.3, ZNF503, USP42, CELF1, OFD1, LEF1, SNX5, ST13, SMARCA4, YY1, FADS1, CACNA1D, ZSCAN1, SMAD9, TMEM97, SHROOM2, RAD54L2,
MFHAS1, STIM2, KCNG1, P3H2, RCN2, BRD7, MAPKAPK5, RP13-726E6.2, ZNF608, TBX2, SLIT1, LRRN4, FANCF, FGFBP3, RP11-544M22.13, HOMEZ, DUSP6, UBE2R2, SC5D, ZNRF2, TCERG1, HUNK, FAM174B, TCF20, ABCD4,
FBN2, SUDS3, SOX11, SYCP2L, CRLS1, FRAT1, MACROH2A2, ANKRD16, CRKL, MAP2K4, DFFA, WNT2, ATMIN, EPPK1, LONRF1, MAGEF1, CSTF1, GXYLT1, PBX3, ADAM28, SRSF12, ZNF195, WFIKKN1, TTC28, GMCL1,
USP22, RBM15B, C1QTNF4, MYCBP, HMGB1, HDIP1, LINC02210, UBE2D3, CYB5B, IRX2, DOK4, DYRK2, YWHAE, SDK2, NCBP3, DACT1, DLG3, PRKX, C1orf52, NSD3, WWOX, ZNF606, ZBED4, DSP, SIMC1,
CENPV, EXOSC3, ADGRG7, TSPAN6, KAZN, DDX52, ZNF391, FBXO21, MIS12, YTHDF1, STK24, KIAA1958, RAMAC, E2F5, PLEKHH1, OCLN, LRRC9, ZNF71, HNRNPC, HS3ST5, DNAAF2, ACP1, SGPL1, PCDHB2, ST3GAL2,
CFAP263, VCF2, GRIA4, USP10, ZNF207, LCMT2, TSPYL3, NETO2, USP6NL, HNRNPR, SFXN1, EXOSC8, TMED8, RIMS3, ZMYND8, SUMO2, AHCYL1, COL6A4P2, SEMA6D, VANGL1, HOXB2, IST1, RTN4RL1, AQP11, INPP4A,
MAPK1IP1L, RTF1, MYO6, ACVR2B, FZD5, PUM1, L3MBTL1, EPHB3, KNOP1, CNTN5, HS3ST3B1, SSBP3, USP7, SFPQ, C5orf22, HAS2, NLGN4X, PCDHA11, SAV1, PANK1, CISD2, FAM89A, NUDCD2, GMPS, CRABP2,
SNX10, ZSCAN25, MARVELD2, CCNF, MRPL3, MEIS1, KDM6A, SET, KDM1A, GTF3C1, GATA5, HSD17B1, RUBCNL, CTBP2, RP11-629F19.1, RPRD2, SRCIN1, ELOVL6, ZNF423, XRCC5, HNRNPK, UVSSA, HIC2, STOX1, LSM8,
PHF6, DBR1, SPMIP5, NKX2-5, CNOT9, AGBL5, AADAT, BCL9, PCDHA10, TMEM221, DTNB, BCR, TCF7L2, ARHGAP42, ZSCAN29, ANGEL1, FDFT1, GDF11, PPP4R3A, IGSF3, PAQR3, LDAH, MOB3B, C5, CASK,
CHST9, SERINC5, TUBGCP4, ZNRF1, MYO5B, AGAP1, ARID2, DDX19B, CPSF6, PRPF38A, GPR37, XRN2, CCNC, WDR91, NKX2-6, NOL4L, CADM1, EMC3-AS1, ZNF43, ZNF746, REST, NR2C1, LAPTM4B, GALC, DENND11,
PCDHAC1, SLC35F1, ZNF792, MEIS2, SF3B2, MTOR, MAGI3, NUP50, SIN3A, RBM26, ZNF324, OTOGL, PRPF8, PPM1H, KLHL14, CCKBR, CYTH2, IL17D, ZNF334, IFT140, CBFA2T2, H3-3A, TMEM51, POU2F1, BTF3L4
